Set: BL1688 (MAD1L1)
Species: Homo sapiens
Database: Harmonizome dataset NURSA Protein Complexes
Set type: protein complex
Association: protein-protein complex associations by identification of protein in complex recovered using IP-MS
Measurement: protein complex by immuno-precipitation followed by mass spectrometry

Genes (310):
ACTB, ACTBL2, ACTC1, ACTG1, ACTG2, ACTL6A, AIP, ALDOA, ANLN, ANXA1, ANXA2, API5, ARF1, ARFGAP2, ARFGAP3, ARL1, ASXL2, ATAD2, BAG6, BHLHE40, C4B, CACYBP, CAND1, CAPG, CCAR1,
CCAR2, CCT2, CCT3, CCT4, CCT5, CCT7, CCT8, CEP170, CFL1, CHD4, CHD8, CKAP5, CLASP1, CLASP2, CLTC, CNOT1, CNOT2, COASY, COPA, COPZ1, CPSF6, CSE1L, CTNND1, CUL4A, DCD,
DDB1, DDX17, DDX19A, DDX20, DDX39A, DDX3X, DDX3Y, DDX46, DDX5, DDX52, DIAPH1, DIAPH3, DMAP1, DNM1L, DNM2, DSP, DTWD2, ECT2, EEF1A1, EEF1A2, EEF1D, EEF1G, EEF2, EHD4, EIF3F,
EIF4A1, EIF4A2, EIF4A3, EIF4G1, EIF4G2, ELOA, ENO1, ENO3, EPRS1, FAF1, FASN, FAT1, FEN1, FLG2, FLYWCH2, FUBP1, FUS, GALNT8, GAPDH, GATAD2A, GATAD2B, GCN1, GOLGA4, GPI, GPS2,
GTF2I, GTF2IRD2B, HCFC1, HDAC1, HDAC3, HDLBP, HELLS, HNRNPA1, HNRNPA2B1, HNRNPD, HNRNPK, HNRNPM, HNRNPR, HNRNPU, HRNR, HSP90AA1, HSP90AB1, HSP90B1, HSPA1B, HSPA1L, HSPA2, HSPA5, HSPA6, HSPA8, HSPA9,
HSPB1, HSPD1, HUWE1, IARS1, IGFBP3, ILF2, INTS1, IPO5, IPO9, IQGAP1, IWS1, JUP, KHSRP, KIF22, KIF23, KIF2C, KIFC1, KPNA1, KPNB1, LDHA, LIMCH1, LMNA, MAD1L1, MAD2L1, MAD2L1BP,
MAGED2, MATR3, MLH1, MMAB, MOB1A, MSH2, MSH6, MTA1, MTA2, MYH14, MYH9, NACA, NCOR1, NCOR2, NDRG1, NELFA, NELFB, NIBAN2, NOL7, NOLC1, NONO, NPM1, NTPCR, NUDC, NUMA1,
ORC6, PARP1, PCBP1, PCBP2, PCBP3, PCF11, PDCD6, PDIA3, PDIA6, PDS5A, PFKP, PGK1, PHGDH, PKM, PLIN3, PLOD1, PLOD3, PPIA, PPIB, PRDX1, PRPF8, PSMC6, PSME3, PTBP1, PUF60,
QKI, RAB3GAP1, RAB7A, RACGAP1, RAD50, RAN, RAVER1, RBBP7, RBM39, RBMXL1, RFC2, RFC3, RFC4, RFC5, RIF1, RPA1, RPA2, RPL11, RPL12, RPL13, RPL13A, RPL14, RPL23A, RPL24, RPL27A,
RPL29, RPL3, RPL6, RPLP0, RPLP2, RPS13, RPS18, RPS26, RPS3, RPS7, RPS8, RRM2, RUVBL1, RUVBL2, RXRB, S100P, SAR1B, SBNO1, SEPTIN2, SEPTIN7, SEPTIN9, SF3B1, SFPQ, SLC3A2, SLX9,
SMARCA4, SMARCC2, SMC1A, SMC2, SMC3, SMC4, SNRNP200, SNRNP40, SNRPA, SOD1, SRP14, SRRM2, STAT3, STAT5B, STMN1, SYMPK, SYNCRIP, TAF6, TAGLN2, TANC1, TARDBP, TBL1XR1, TBL1Y, TCOF1, TKT,
TLN1, TNPO1, TNPO2, TOP2A, TOP2B, TP53BP1, TPD52L2, TPI1, TPX2, TRIM28, TRIP13, TTN, TUBA1B, TUBA1C, TUBA3E, TUBB, TUBB2A, TUBB3, TUBB4B, TUBB6, TUBB7P, U2AF1, UBA1, UBA52, UBE2S,
UBE2Z, VAT1, VIM, WDR36, WNK1, WRNIP1, XPO1, XRCC6, YWHAE, YWHAZ
